DIS3 (Saccharomyces cerevisiae): relations recorded in curated interaction databases

DIS3 interacts with CCR4 (BioGRID) [PMID 29158339]; CCT6 (IntAct) [PMID 19536198]; DDI1 (IntAct) [PMID 16554755]; LRP1 (IntAct/BioGRID) [PMID 11805826, 12837249, 12972615, 14759368, 16429126, 16554755 and 2 more]; MAS1 (IntAct/BioGRID) [PMID 11805826, 16429126]; MPP6 (IntAct/BioGRID) [PMID 16554755, 18591258, 28877463]; NOC4 (BioGRID) [PMID 29361028]; NRD1 (IntAct/BioGRID) [PMID 16427013, 24196955, 27076633]; SSA1 (IntAct/BioGRID) [PMID 19536198]; SSA2 (IntAct/BioGRID) [PMID 16429126, 19536198]; TOP2 (IntAct/BioGRID) [PMID 16554755]; UTP20 (IntAct) [PMID 16429126].
DIS3 is affected by magnesium(2+) (IntAct) [PMID 9562621, 10465791, 14681455, 17174896, 17643380, 19129231 and 4 more].